Organism: Gallus gallus
Source: Gene Ontology annotations
Aspect: biological process
Evidence codes: IBA biological aspect of ancestor; IEA electronic annotation; ISS sequence or structural similarity

Genes annotated directly (4):
- SPPL2C (signal peptide peptidase like 2C): involved in, IEA; ISS
- ADAM19 (ADAM metallopeptidase domain 19): involved in, IBA
- MYH9 (myosin, heavy chain 9, non-muscle): involved in, IEA; ISS PMID:1912569
- PSEN1 (presenilin 1): involved in, IBA; IEA; ISS

Genes annotated directly: involved in, IEA (6):
- ERAP1 (endoplasmic reticulum aminopeptidase 1)
- SPPL2A (signal peptide peptidase like 2A)
- PSENEN (presenilin enhancer, gamma-secretase subunit)
- DAG1 (dystroglycan 1)
- NCSTN (nicastrin)
- PRKCQ (protein kinase C theta)

Genes annotated directly: involved in, IBA; IEA (6):
ADAM10 ADAM17 ADAM9 BACE1 BACE2 PSEN2

GO term: membrane protein ectodomain proteolysis
The proteolytic cleavage of transmembrane proteins and release of their ectodomain (extracellular domain).
Identifier: GO:0006509
Synonyms: ectodomain cleavage
Parent terms: is a membrane protein proteolysis
Child terms with annotated genes: constitutive protein ectodomain proteolysis (1)
